Organism: Homo sapiens
Source: Probes & Drugs

Targets (16):
- GABRA1 (gamma-aminobutyric acid type A receptor subunit alpha1): biochemical pActivity 6.29
- GABRA2 (gamma-aminobutyric acid type A receptor subunit alpha2): biochemical pActivity 6.29
- GABRA3 (gamma-aminobutyric acid type A receptor subunit alpha3): biochemical pActivity 6.29
- GABRA4 (gamma-aminobutyric acid type A receptor subunit alpha4): biochemical pActivity 6.29
- GABRA5 (gamma-aminobutyric acid type A receptor subunit alpha5): biochemical pActivity 6.29
- GABRA6 (gamma-aminobutyric acid type A receptor subunit alpha6): biochemical pActivity 6.29
- GABRB1 (gamma-aminobutyric acid type A receptor subunit beta1): biochemical pActivity 6.29
- GABRB2 (gamma-aminobutyric acid type A receptor subunit beta2): biochemical pActivity 6.29
- GABRB3 (gamma-aminobutyric acid type A receptor subunit beta3): biochemical pActivity 6.29
- GABRD (gamma-aminobutyric acid type A receptor subunit delta): biochemical pActivity 6.29
- GABRE (gamma-aminobutyric acid type A receptor subunit epsilon): biochemical pActivity 6.29
- GABRG1 (gamma-aminobutyric acid type A receptor subunit gamma1): biochemical pActivity 6.29
- GABRG2 (gamma-aminobutyric acid type A receptor subunit gamma2): biochemical pActivity 6.29
- GABRG3 (gamma-aminobutyric acid type A receptor subunit gamma3): biochemical pActivity 6.29
- GABRP (gamma-aminobutyric acid type A receptor subunit pi): biochemical pActivity 6.29
- GABRQ (gamma-aminobutyric acid type A receptor subunit theta): biochemical pActivity 6.29

Compound: PWZ-029
